aldosterone secretion
Homo sapiens, Gene Ontology annotations

The regulated release of aldosterone into the circulatory system. Aldosterone is a pregnane-based steroid hormone produced by the outer-section (zona glomerulosa) of the adrenal cortex in the adrenal gland, and acts on the distal tubules and collecting ducts of the kidney to cause the conservation of sodium, secretion of potassium, increased water retention, and increased blood pressure. The overall effect of aldosterone is to increase reabsorption of ions and water in the kidney.

Identifier: GO:0035932
Parent terms: is a organic hydroxy compound transport; is a mineralocorticoid secretion
Aspect: biological process
Evidence codes: IEA electronic annotation

Genes annotated directly (1):
- WNK4 (WNK lysine deficient protein kinase 4): involved in, IEA
